Organism: Homo sapiens
Source: Alliance of Genome Resources disease annotations
Evidence codes: IAGP association of genotype and phenotype; IEA electronic annotation

Associated genes (2):
- TOMT (transmembrane O-methyltransferase): implicated via orthology, IEA based on Tomt (Mmu)
- LRTOMT (leucine rich transmembrane and O-methyltransferase domain containing): implicated via orthology, IEA based on Tomt (Mmu) | implicated, IAGP

Disease: autosomal recessive nonsyndromic deafness 63
An autosomal recessive nonsyndromic deafness that is characterized by prelingual onset with severe to profound, stable hearing loss and has material basis in mutation in the LRTOMT gene on chromosome 11q13.
Identifier: DOID:0110515
Synonyms: autosomal recessive deafness 63; AUTOSOMAL RECESSIVE NONSYNDROMIC HEARING LOSS 63; DFNB63; LRTOMT-RELATED CONDITION; LRTOMT-RELATED DISORDERS
Parent terms: is a autosomal recessive nonsyndromic deafness
